Set: TLR2 Induced Synovial Fibroblast Activation in Rheumatoid Arthritis
Species: Homo sapiens
Database: Enrichr library Elsevier Pathway Collection
Set type: genes taking part in a curated pathway
Resource: http://www.transgene.ru/disease-pathways/

Genes (35):
- CCL20 (C-C motif chemokine ligand 20)
- CCL5 (C-C motif chemokine ligand 5)
- CD14 (CD14 molecule)
- CHUK (component of inhibitor of nuclear factor kappa B kinase complex)
- CXCL10 (C-X-C motif chemokine ligand 10)
- CXCL2 (C-X-C motif chemokine ligand 2)
- CXCL8 (C-X-C motif chemokine ligand 8)
- FOS (Fos proto-oncogene, AP-1 transcription factor subunit)
- ICAM1 (intercellular adhesion molecule 1)
- IFNB1 (interferon beta 1)
- IKBKB (inhibitor of nuclear factor kappa B kinase subunit beta)
- IKBKG (inhibitor of nuclear factor kappa B kinase regulatory subunit gamma)
- IL1B (interleukin 1 beta)
- IL6 (interleukin 6)
- IRAK1 (interleukin 1 receptor associated kinase 1)
- IRAK4 (interleukin 1 receptor associated kinase 4)
- JUN (Jun proto-oncogene, AP-1 transcription factor subunit)
- MAP2K3 (mitogen-activated protein kinase kinase 3)
- MAP2K4 (mitogen-activated protein kinase kinase 4)
- MAP3K7 (mitogen-activated protein kinase kinase kinase 7)
- MAPK1 (mitogen-activated protein kinase 1)
- MAPK8 (mitogen-activated protein kinase 8)
- MMP1 (matrix metallopeptidase 1)
- MMP13 (matrix metallopeptidase 13)
- MMP3 (matrix metallopeptidase 3)
- MYD88 (MYD88 innate immune signal transduction adaptor)
- NFKBIA (NFKB inhibitor alpha)
- TICAM1 (TIR domain containing adaptor molecule 1)
- TICAM2 (TIR domain containing adaptor molecule 2)
- TIRAP (TIR domain containing adaptor protein)
- TLR2 (toll like receptor 2)
- TLR4 (toll like receptor 4)
- TNF (tumor necrosis factor)
- TRAF6 (TNF receptor associated factor 6)
- VEGFA (vascular endothelial growth factor A)
